positive regulation of fibrinolysis
Bos taurus, Gene Ontology annotations

Any process that activates, maintains or increases the frequency, rate or extent of fibrinolysis, an ongoing process that solubilizes fibrin, resulting in the removal of small blood clots.

Identifier: GO:0051919
Synonyms: up regulation of fibrinolysis; up-regulation of fibrinolysis; upregulation of fibrinolysis
Parent terms: is a negative regulation of blood coagulation; is a positive regulation of biological process; is a regulation of fibrinolysis
Regulates: positively regulates fibrinolysis
Aspect: biological process
Evidence codes: IBA biological aspect of ancestor; IEA electronic annotation

Genes annotated directly (3):
- F11 (coagulation factor XI): involved in, IEA; IBA
- F12 (coagulation factor XII): involved in, IEA
- KLKB1 (kallikrein B1): involved in, IBA
